Organism: Homo sapiens
Source: miEAA, miRTarBase mature

microRNAs (11):
hsa-miR-103a-3p hsa-miR-129-5p hsa-miR-130b-3p hsa-miR-16-5p hsa-miR-19b-3p hsa-miR-218-5p hsa-miR-3686 hsa-miR-4282 hsa-miR-4742-3p hsa-miR-4778-5p hsa-miR-532-5p

microRNA set: EPC1
